# tRNA thio-modification

Organism: Candida parapsilosis CDC317
Source: Gene Ontology annotations
Aspect: biological process
Evidence codes: IEA electronic annotation

The addition a sulfur atom to a nucleotide in a tRNA molecule.

Genes annotated directly (2):
- CPAR2_209130 (ubiquitin-related modifier): acts upstream of or within, IEA
- NCS2 (Ncs2p): acts upstream of or within, IEA

Further genes annotated to more specific terms (1):
SPL1

Identifier: GO:0034227
Synonyms: tRNA thiolation
Parent terms: is a tRNA modification
Child terms with annotated genes: tRNA wobble position uridine thiolation (1)
